Disease: Chylothorax
Species: Homo sapiens
Database: DisGeNET, all sources
UMLS: C0008733
Class: Disease or Syndrome

Score 0.1 to 0.3 (9):
- HLA-DRB1 (major histocompatibility complex, class II, DR beta 1)
- KIF11 (kinesin family member 11)
- RIT1 (Ras like without CAAX 1)
- TSC1 (TSC complex subunit 1)
- TSC2 (TSC complex subunit 2)
- ADAMTS3 (ADAM metallopeptidase with thrombospondin type 1 motif 3)
- BTNL2 (butyrophilin like 2)
- FAT4 (FAT atypical cadherin 4)
- CCBE1 (collagen and calcium binding EGF domains 1)

Score below 0.1, mostly text-mined (14):
- SST (somatostatin)
- ACR (acrosin)
- CFD (complement factor D)
- FOXC2 (forkhead box C2)
- FLT4 (fms related receptor tyrosine kinase 4)
- GDF1 (growth differentiation factor 1)
- ITGA9 (integrin subunit alpha 9)
- RASA1 (RAS p21 protein activator 1)
- RNH1 (ribonuclease/angiogenin inhibitor 1)
- ADIPOQ (adiponectin, C1Q and collagen domain containing)
- MAP4K4 (mitogen-activated protein kinase kinase kinase kinase 4)
- PPP1R13L (protein phosphatase 1 regulatory subunit 13 like)
- SHC3 (SHC adaptor protein 3)
- SOX18 (SRY-box transcription factor 18)
